ZNF827 (zinc finger protein 827)
Homo sapiens, ChEA3 tissue library, ovary

Content: genes co-expressed with the factor in samples of this tissue

Co-expressed genes (300):
CA1 OR7G1 RP11-648L3.1 OR4C14P CRIPTOP6 LARP1BP1 HNRNPA1P24 OR6C69P CH507-254M2.5 RP4-535B20.2 RP11-166J5.1 GTSF1L HMGB1P16 RP11-692C23.1 NPAP1P3 MIA PSMB7P1 SINHCAFP1 SPCS2P3 CYP4F25P RP11-294C11.10 H2AB1 HMGB3P24 AF121897.4 ASZ1
OR5F1 MTCYBP23 MOCS1P1 CDK4P1 CEACAMP2 FBXO40 AC073063.10 RP11-454H13.1 MARK3P1 RP11-266L9.1 RP11-403I13.9 RP5-1119A7.11 OR52B5P KATNBL1P2 MTATP6P20 CTBP2P4 PRSS3P5 GAPDHP27 ALG1L14P KRT9 MT1HL1 RP11-142L4.3 RP11-567G24.1 HMGB3P19 BTBD18
RP11-353H3.1 MTND5P10 AMZ2P2 FGD5P1 RP11-440G2.2 UBE3D VDAC1P10 RP11-738O11.9 RP5-994D16.12 RPS19P3 ZNF221 CCDC121 RAD51AP1P1 HSPD1P15 EMCN RPS10P18 MYT1L EYA3 TMC1 OR7A17 C11orf42 RP3-399J4.4 CD207 ALG1L7P RP11-366I13.3
PRELID3A AP000662.9 TLCD2 PRIMPOL BLOC1S1 GPR22 AKR1B1P2 TAF1B SLC51B CABP4 CIAO2A USP9Y FOSL1P1 RP3-514P16.1 NPM1P14 OR2W5 FHL5 FAT2 GPR26 RPL29P25 ABTB2 HYAL4 BRD7P4 ADAMTS18 CBY1
CLCP2 CRBN PCDHGA9 FAM162B TGM3 DNAAF1 FOXL2NB MFSD2B C3orf70 GPRASP3 TM4SF19 AURKAP1 KRT8P15 RP11-598D12.1 GNAT2 SAXO5 SLC24A1 RP4-814D15.1 RP11-697N18.2 AC067940.1 RP5-981L23.2 AREL1 IQCJ CENPS-CORT AOC1
RPGRIP1L HMGB3P17 PIP5K1P1 LCN15 RP11-317B17.4 ZFAND4 TMEM17 KCTD9 RP11-463H24.1 SLC22A23 C7orf57 MFHAS1 CHD5 LYSMD1 LBHD1 UTP23 AKR1B1P1 HTR1D L3MBTL1 RP3-525L6.2 AADACL4 GPR39 TTLL6 CCNI2 MTND4P6
LENG9 UQCRHL RPL18P10 VAMP1 PHLPP1 AP005901.1 RP11-274B21.13 TTYH1 FCF1P8 HK2P1 LAMB4 GLB1L3 CES4A DDX19A RPS7P10 RP11-597A11.4 GDAP1L1 CA6 OR7E2P CH17-64J14.4 RP11-451G4.2 ZNF887P SLC17A4 PGAP4 ADD1
RGS3 RP11-291L19.1 TAMM41 RP11-296A16.1 C10orf143 SLC25A48 ZNF383 ATP8A2 RP11-848P1.9 PNPO CHCHD4P4 RBBP6 PRCC C8orf44-SGK3 SERPINB10 RNF222 ELOA2 BTN3A2 NDUFA5 RAC1P1 RP11-115L11.1 RP11-218F4.2 C12orf60 CYB561 RP11-449H3.1
CHMP3 DYNC1I1 TM4SF20 KLHL33 P4HTM PCDHB13 OR2A42 RPL36AP48 RP11-75A9.3 TUBBP10 UNGP1 ZNF767P BCL2L11 GCNA TAGLN2P1 DNAJC12 AC000078.5 CTD-2022H16.3 HECW2 CTC-527H23.1 TMEM184C CYSRT1 NACA4P CHST6 TMEM239
RP1-217P22.2 KCTD6 RP11-231C14.4 P2RY8 S1PR5 ZNF302 ZNF750 GSTM5 C14orf132 MAPK6P3 CKAP2L SETD6 ZNF180 LRRC34 NIBAN3 TMEM168 CSTL1 NCMAP ATP7B SLC18A1 RP11-508N22.9 AC005752.10 ADGRF1 CTC-471F3.5 MYO5BP3
RP11-34P1.1 SIGLEC10 GS1-393G12.13 CTC-232P5.4 CDH5 ELOCP33 MYH14 BAP1 RP11-583F24.3 RP11-2C24.9 PRAMEF17 SHOX OR2G3 NOL10 RP11-313J2.1 RNF223 TBC1D3B CYP4F62P CD3G INPP4A AGBL4 RP11-15B24.3 FAM91A1 RP11-617J18.1 PPP1R27
RP11-603K19.1 SALL4 FTLP6 CNOT10 RP11-20I20.1 USP17L14P ENTR1P2 KRT18P60 C13orf42 SPDYE8 PAQR7 SAP30L GRHL1 POLR2D CLN3 MRPS31P5 RP4-673D20.3 SORCS1 RPL32P3 FCER1A ZBTB34 CHST4 DKK2 CDKL1 AC091493.1
